GO term: histone H3K36 trimethyltransferase activity
Species: Canis lupus familiaris
Database: Gene Ontology annotations
Description: Catalysis of the reaction: L-lysyl36-[histone H3] + 3 S-adenosyl-L-methionine = 3 H+ + N6,N6,N6-trimethyl-L-lysyl36-[histone H3] + 3 S-adenosyl-L-homocysteine. This reaction is the successive addition of three methyl groups to the lysine residue at position 36 of histone H3, producing histone H3K36me3.
Identifier: GO:0140955
Synonyms: histone H3K36 mono/di/trimethylase activity; histone H3K36 trimethylase activity; histone lysine N-trimethyltransferase activity (H3-K36 specific)
Parent terms: is a histone H3K36 methyltransferase activity
Aspect: molecular function
Evidence codes: IEA electronic annotation

Genes annotated directly: enables, IEA (4):
ASH1L NSD2 SETD2 SMYD5
